# postsynaptic cytoskeleton

Organism: Rattus norvegicus
Source: Gene Ontology annotations
Aspect: cellular component
Evidence codes: IDA direct assay

The portion of the cytoskeleton contained within the postsynapse.

Genes annotated directly (1):
- Marcks (myristoylated alanine rich protein kinase C substrate): is active in, IDA (part of cerebral cortex) PMID:2332803; IDA (part of hypothalamus) PMID:2332803

Further genes annotated to more specific terms (28):
- Abi2 (abl-interactor 2)
- Actb (actin, beta)
- Actg1 (actin, gamma 1)
- Actg1l1 (actin, gamma 1 like 1)
- Actn1 (actinin, alpha 1)
- Actn2 (actinin alpha 2)
- Actn4 (actinin alpha 4)
- Cttn (cortactin)
- Cttnbp2 (cortactin binding protein 2)
- Dbn1 (drebrin 1)
- Fam107a (family with sequence similarity 107, member A)
- Filip1 (filamin A interacting protein 1)
- Ina (internexin neuronal intermediate filament protein, alpha)
- Itpka (inositol-trisphosphate 3-kinase A)
- Itsn1 (intersectin 1)
- Kptn (kaptin (actin binding protein))
- Myh10 (myosin heavy chain 10)
- Myo5a (myosin VA)
- Myo5b (myosin Vb)
- Myo5c (myosin VC)
- Myo6 (myosin VI)
- Myo9b (myosin IXb)
- Nefh (neurofilament heavy chain)
- Nefl (neurofilament light chain)
- Nefm (neurofilament medium chain)
- Ppp1r9a (protein phosphatase 1, regulatory subunit 9A)
- Septin7 (septin 7)
- Syne1 (spectrin repeat containing nuclear envelope protein 1)

Identifier: GO:0099571
Parent terms: is a cytoskeleton; part of postsynapse
Child terms with annotated genes: postsynaptic actin cytoskeleton (23); postsynaptic intermediate filament cytoskeleton (4); postsynaptic septin cytoskeleton (1)
